gap junction
Homo sapiens, Harmonizome dataset GO Cellular Component Annotations 2025

A cell-cell junction that is composed of an array of small channels that permit small molecules to pass from one cell to another. At gap junctions, the membranes of two adjacent cells are separated by a uniform narrow gap of about 2-4 nm that is spanned by channel-forming proteins called connexins, which form hexagonal tubes called connexons. (Gene Ontology, GO_0005921)

Link: http://amigo.geneontology.org/amigo/term/GO:0005921
Set type: cellular component
Association: gene-cellular component associations from curated gene annotations
Measurement: association by literature curation

Genes (25):
GJA3 GJA8 GJB4 GJA1 PANX3 PANX1 RCAN1 GJA10 GJB7 GJA9 GJD4 GJA4 GJB2 GJD3 GJB6 CCN3 GJC2 GJC3 GJB5 GJB3 GJD2 GJA5 GJE1 TJP1 GJB1
